microRNA: mmu-miR-7030-3p
Species: Mus musculus
Database: DIANA-TarBase v9

Targets supported by HITS-CLIP (3):
Polq, Atrnl1, Rnf31
